# orotic acid urinary bladder stones

Organism: Mus musculus
Source: Mouse Genome Informatics, Mammalian Phenotype annotations of single-gene genotypes

presence of caliculi, or a solid concretion or crystal aggregation formed from orotic acid, found in the urinary bladder; often embedded in a glycoprotein matrix which may also contain some nonglycoproteins when associated with infection

Genes whose perturbation gives this phenotype (1):
- Otc (ornithine transcarbamylase): Otc<spf>/Y; Otc<spf>/Y PMID:5727

Identifier: MP:0011626
Synonyms: orotic acid vesical calculus
Parent terms: is a cystolithiasis
